# negative regulation of skeletal muscle acetylcholine-gated channel clustering

Organism: Homo sapiens
Source: Gene Ontology annotations
Aspect: biological process
Evidence codes: IEA electronic annotation; ISS sequence or structural similarity

Any process that stops, prevents or reduces the frequency, rate or extent of skeletal muscle acetylcholine-gated channel clustering.

Genes annotated directly (1):
- FZD9 (frizzled class receptor 9): involved in, ISS; IEA

Identifier: GO:1904394
Synonyms: down regulation of skeletal muscle acetylcholine-gated channel clustering; down regulation of skeletal muscle AChR clustering; down regulation of skeletal muscle nicotinic acetylcholine receptor clustering; down-regulation of skeletal muscle acetylcholine-gated channel clustering; down-regulation of skeletal muscle AChR clustering; down-regulation of skeletal muscle nicotinic acetylcholine receptor clustering
Parent terms: is a negative regulation of receptor clustering; is a regulation of skeletal muscle acetylcholine-gated channel clustering
Regulates: negatively regulates skeletal muscle acetylcholine-gated channel clustering
